protein activity: decreased
Nakaseomyces glabratus CBS 138, Candida Genome Database phenotype annotations

The enzymatic or other activity of a protein.

Genes whose perturbation gives this phenotype (7):
- HMG1 (hydroxymethylglutaryl-CoA reductase (NADPH) HMG1): reduction of function, haploid, classical genetics PMID:34675283
- NGK1 (hexokinase): reduction of function, haploid, classical genetics, kinase dead mutant allele PMID:41769087
- PHO4 (phosphate-sensing transcription factor PHO4): null, haploid, classical genetics, phosphate starvation conditions - inducing condition PMID:19332882
- PHO81 (Pho81p): null, haploid, classical genetics, phosphate starvation conditions (inducing) PMID:19332882
- PMU2 (phosphoglycerate mutase family protein): null, haploid, classical genetics PMID:20739710
- SNF2 (SWI/SNF catalytic subunit SNF2): reduction of function, haploid, classical genetics, fails to rescue the null mutant PMID:38632999
- YPS1 (pepsin-like aspartic protease): null, haploid, classical genetics PMID:21299646
